Organism: Mus musculus
Source: TFLink, small- and large-scale evidence (part 4 of 4)

Targets, continued:
Rcn2, Zfp111, Hspa4l, Hoxd3, Erlin2, Col5a1, Mbtd1, Pigx, Atcay, Nfil3, Ddit3, Rasl10b, Slc35f4, Ntaq1, Iqank1, Noazfp, Hfe, Lpar3, Glt28d2, Zfp185, Wdr75, Nabp2, AA474408, Pisd, Nmu,
Agpat1, Rpusd4, Prdx3, Osbpl2, Lca5, Mrpl42, Sec13, Ripply3, Npb, Nkx2-2, Narf, Angptl2, Gpr19, Isg20, Pitpnm3, Mob3c, Vpreb1b, Aurkb, Cpap, Scaf4, Cnnm4, Sik2, Kctd6, Ccdc63, Bcl2l2,
Rnf130, Arhgap10, Mamdc4, Aasdh, Kcnj3, Mfsd2b, Supt3, Hacd2, St7, Mak, Flcn, Pax3, Hsd17b7, Fank1, Apeh, Nod1, Nsl1, Foxp2, Ildr1, Mbp, Gmpr, Cyc1, Gns, Dennd2a, Skic3,
Col9a2, Zc3h4, Clhc1, Urah, Tro, Dnajc2, Atxn7l3b, Nipal1, Acer1, Endod1, Slc12a8, Mark1, Mars2, Srcap, Mastl, Nadsyn1, Vps4a, Afap1l1, E2f7, Phb2, Tstd1, Itpr2, Mapk8, Tsen2, Rpa1,
Rbm22, Smad2, Jmjd4, Fbn2, Tmem234, Mocs1, Purg, Lars2, Prpsap2, Kmt5c, Cdk13, Cutc, Ell2, Hpd, Ldlrad3, 4931422A03Rik, Pum2, Wdr54, Trmt2a, Emc8, Usp4, Evc2, Actr1b, Rec8, Gtf2h5,
Chuk, Nudt21, Cnnm3, Gprin1, Whrn, Wbp1l, Inha, Prkcz, Cdh13, Cand2, Tex261, Elac2, Tmem168, Tbcb, Rpl14, Mrrf, Fbxo22, Pate2, Gm10778, Pacsin1, Terb2, 1810062G17Rik, Slc6a20a, Fezf1, Adgrb2,
Trnau1ap, Trim14, Hif1an, Mmut, Psen1, Mknk2, Cd300lg, Lsr, Slc25a32, Tfb2m, Cdiptos, Rnf41, Twf2, Ccdc62, Or10q12, Col1a1, Tgfa, Gm11168, Dock8, Gramd4, Thpo, Optc, Nup62cl, Abcb4, Capzb,
Dyrk1b, Wdr53, Gm21985, Tasor2, Ctdnep1, Ccdc30, Wars2, Mcm10, Rala, Pdlim5, Unkl, Susd6, Fam76a, Nynrin, Slc11a1, Plekhf2, Tmem108, Uqcc1, Arpc2, Rfx7, Mob1b, Zfp451, Sumf2, Cda, Zdhhc23,
Olfm3, Med26, Itgb8, Eogt, Daam2, Lcat, Thap12, 2310061I04Rik, Slc2a8, Gm20721, Mrps18a, Smtnl2, Slk, Cpsf2, Mycbp, Disp2, Ssmem1, Tnfrsf22, Jazf1, Parp2, Ptk7, C2cd4a, Epb41l4b, Acadsb, Fam234b,
Synj1, Inpp5j, Babam1, Pigc, Ca2, Gm10306, Uba5, Taf5, Zfpm1, Pmaip1, Eif5a, Skap2, Mgat5b, Hmgb3, Ankra2, Scn1b, Vps16, Cdon, N4bp2l1, Zfp976, Dctn6, Phf3, Uhmk1, Gm28308, Eme1,
Phf10, Edf1, Ccna2, Tusc2, Ahctf1, Adarb1, Kbtbd11, Ddost, Ppp1r14bl, Gata3os, Prob1, Lcn12, Gramd2b, Abi3, Pola1, Rras, Cnn3, Kremen1, Kdm1b, Zfp942, Ankrd13d, Gm28043, Myl12a, Immp1l, Slc3a2,
E130114P18Rik, Arl4c, Ptcd1, Slc46a3, Ddah2, Gm9821, Hgh1, Riox1, Cert1, Xylt1, Bach1, Ppt2, Gstcd, Ly6h, Gm21830, Shcbp1l, Pink1, Zfp367, Gnb1, Raver1, Ak8, Plpp6, Gm28042, Krt27, Gm19426,
Ubqln4, Pou3f4, Ipo4, Pole3, Rsu1, Tmem217, R3hdm1, Chd4, Pak4, Cep55, Erap1, Esrrb, Dnajc1, Ccser1, Adam32, Bag4, Tceanc2, Tacc3, Kdm7a, Chst10, Ppp6r2, Cbx6, Tcte2, Mrpl46, Prss40,
Ripply1, Myo5a, Rasal1, Plekha1, Cmya5, Tnip2, Elavl3, Sall3, Edem1, Zscan21, Per1, Grid2ip, Mcts2, Ulk1, Tex46, Ak6, Myom3, Tmem179, Lgals9, Mpv17l, C4b, Paqr8, Calml3, Mov10, Slc31a1,
Prss42, Ccnl1, Aldh18a1, Sir2l1, Acsbg1, Snn, Pon1, Med30, Drosha, Rabggta, Ctdspl2, Grsf1, Gad1, Atp6v0b, Ska1, Atp11a, Plxdc2, Creld2, Mbd6, Fgfr2, Inpp4b, Faim, Dap, Trpc4ap, Rnf145,
Mlycd, Tprkb, Nlrp9c, Myh14, Pde4d, Cdpf1, Ushbp1, Ppp1r12a, Mplkip, BC016579, Ypel3, Abhd16a, Arl15, Alox12b, Abraxas1, Gm3336, Acss1, Adcy7, Acvr2b, Ube2e1, Trim37, Dlx2, Depdc7, Afmid, Pcyox1,
Bcl2, Dennd4a, Ubb, Vhl, Sri, Spata1, Unc80, Fads6, Rcbtb1, Mia2, Hbq1b, Serf1, Wdr45b, Psmb1, Zfyve28, Szt2, Nfix, Tgfbrap1, Prdm13, Mtx3, A930033H14Rik, Tmem178b, Med24, Parm1, Ndc1,
Prex2, Ndufaf6, Foxa2, Mob1a, Gale, Emg1, Atp1b2, Taf11, Cggbp1, Patz1, Dnase2a, Abcg1, Naa35, Ldha, Psme4, Rcn3, Fam151b, Ppm1l, Xpo5, Rnf185, Bcl2l1, Rfx4, Thg1l, Cwc15, Tyw5,
Atp2a1, Hfm1, Pramel1, Cdc14b, Eif2ak3, Surf4, Rack1, Cep97, Ache, Plxna3, Smdt1, Casc3, Cbs, Pik3cd, Jade2, Schip1, Wrap73, Rmnd5a, Mapk1ip1l, Itpripl1, Fam20c, Cnppd1, 4930524J08Rik, Cenpt, Pla2g4b,
Tac1, Pgs1, Arhgap26, Aldh7a1, Gpc6, Ablim2, Las1l, Rnf167, Lepr, Sall4, Apoh, Nrg2, Cry1, Gcc1, Gm29666, Glb1l, Ndrg3, Ltbp1, Spats2, Fa2h, Agxt, Nprl3, Apba1, Hhatl, Calcoco2,
Lamtor1, Ggta1, Crygn, Uxs1, Hmgn3, Chst11, Mb21d2, Nat10, 2900026A02Rik, Nde1, Mtnr1b, Atp5f1b, Mdh2, Asic1, Gadl1, Usp15, Atp9a, Pcid2, Ggcx, Kctd21, Col14a1, Timm8b, Rho, Tbc1d31, Tap2,
Idh1, Msl1, Yme1l1, Lamtor3, Usp33, Tm6sf1, Mtif3, Emx2, Mapk7, Nup85, Sez6, Eln, Fndc10, Klhl14, Fam219b, Sirt2, Lhfpl2, Zfp560, Gle1, Ptov1, Traj21, Lcmt1, Nol9, Tjp3, Irf1,
Poc1a, Ihh, Gm26620, Col25a1, Nectin1, Med27, Iqsec3, Tmeff1, Map3k8, Tmem229b, Abi1, Fanca, Ryr2, Mpz, Ankrd35, Myo9b, Gm20532, Fxyd7, Kiaa0100, Suds3, Efna2, Atp2a2, Taf6l, Bltp1, Tomm7,
Slc16a14, Znrf3, Prcp, Tnpo2, Necab3, Banp, Spred1, Gm20696, Kcnh8, Dbnl, Spata2, Dmrta1, Zfp936, Terf2ip, Nacad, Il1r1, Prdx2, Prepl, Tpbgl, Kdelr1, Trmt9b, Hspb8, Gpr101, Zfp266, Snap23,
Pcbp3, Sun1, Dync2h1, Slc4a11, Mysm1, Dhx36, Rnf187, Gm10644, Zfp423, Cul1, Hdac6, Matn3, Gpr20, Tas2r138, Slc12a6, Trim27, Adat3, Bbs9, Map1lc3b, Bop1, Cerkl, Kcnip4, Clgn, Prr18, Tmem54,
Pura, Ltbp2, Ncam1, Gxylt1, Mcc, Zbtb37, Gpbp1, Zar1, Hmg20a, Gga2, Mxi1, Slc23a2, Cox11, Ar, H2ac4, Frg2f1, Lrrc63, Tmem247, Ddx6, Casp9, Ecd, Irak4, Atrnl1, Phf12, U90926,
Eif4g1, Tmpo, Hopx, Dhx33, Vps35l, Themis3, Sbno1, Mrpl49, Fbxo39, Pla2g15, Plekhg5, Mllt1, Zfp663, Foxj2, Polr3d, Poldip3, Dnai4, Zfp853, Ywhaq, Rnf220, Gpat2, Ppp2r2d, Cmas, Glrx5, Ints10,
Prss54, Cdkal1, Paqr9, Atp1b3, Gtf2ird1, Asph, Vcl, Rbp4, Stard3, Kcne1, Tinf2, Sptlc1, Arx, Cdc40, Slc38a9, Nat9, Tdrd3, Krtap12-23, Ube2l6, Zfp768, Armc12, Tmx4, Eps8l1, Fbxo7, Paxip1,
Ccne1, Pa2g4, Hes6, Prokr2, Commd7, Bloc1s4, Leprotl1, Cyrib, Tanc1, Gdf6, Bicd2, D130043K22Rik, M1ap, Wdr7, 5730522E02Rik, Dop1a, Cdt1, Hibadh, Sfrp1, Upf1, Set, Tgfbr1, Stag2, Hivep2, Dus1l,
Rbbp9, Tmem240, Mtf2, Adprm, Ndufab1, Tnfsf9, Cacna2d4, Cdc42se2, Lsm12, Cyp26b1, Entpd8, Sec22c, Dna2, Dpf1, Srsf2, Rmi1, Ik, Atg10, Prr29, Wdr4, Lrtm2, Bckdk, Jmjd7, Nsmf, Asns,
Mypop, Ndufb11, Stx16, Scarf2, Pofut2, Igf1, Oaz2, Phf21b, Itgb3bp, Ncbp2, Herc2, Lrch4, P3h2, Marchf11, Zfp709, Snrpc, Zpbp, Dnai1, Pbdc1, Slit3, Hapln3, Pdxp, Tmem117, Pak1, F930015N05Rik,
Pin1, Larp4b, Zfp248, Nemp1, Golt1a, Dus4l, Atg4b, Myo18b, Ap1m2, Plaat5, Fau, Utp3, Iffo1, Topaz1, Arl4a, Fermt2, Snupn, Gm20715, Col4a1, Hspa12a, Fam220a, Ube2b, Chrng, Entr1, Spata21,
Cnih4, Adgrl4, Trp53inp2, Mospd3, Pom121l2, Tars2, 4933424G06Rik, Lpcat1, Oasl2, Adrb1, Copb2, Ccdc3, Nt5e, Papola, Tbca, Zcchc8, Sart3, Gldc, Gfpt2, Crem, Cog4, Kcna1, Sypl2, Wnt7b, Cd55b,
Vamp5, Tmem216, Glrx2, Chp2, Sppl3, Slc22a16, Prkcb, Ddr1, Chmp1a, Cimap1b, Prtn3, Kcnt2, Cldn15, Nhej1, Polr3g, Tbc1d9, Zswim4, Agbl2, Prpf39, Rnf113a1, Rptor, Zfp763, Mrpl19, Med12l, P2ry1,
Pycr1, Rilpl1, Hoxb1, H2-Q10, Rimkla, Sgpl1, Sox21, Hs6st3, Slc47a2, Nelfcd, Ahrr, Igfbp1, Pamr1, Prkd1, Pou5f1, Gm29427, Adamts3, Cdan1, Marchf4, Mrps18c, Zfp202, Slc30a3, Cc2d1b, Slirp, H3-3a,
4930408O17Rik, Homer1, Shc4, Atp5if1, Rtl6, Slc6a1, Tmem243, Usp42, Alg2, Ssbp2, Tada2b, Klhdc2, Plod2, Rpp25, Clba1, Zfp639, Myl2, R3hdml, Gtf3c4, Pld5, Acp1, Noc4l, Pabpc5, Polr1h, Def8,
Grhl1, Smurf1, Zfp422, Zfp87, Gm9955, Catsperz, Pqbp1, Elfn2, Camk2n2, Commd8, Kcnma1, Kcnk18, Nphs1, Pign, Mapk13, Bag5, Taf5l, Orm2, Tapbp, Wdr82, Hmx3, Jup, Lemd1, Pgbd5, Kat2b,
Nkx2-1, Cenpa, Tab2, En2, Wnt11, Il18r1, Erp29, Dimt1, Ift52, Wdr59, Gsk3b, Dgcr6, Sec11a, Dapk1, Hcfc1, Ddx17, Zmynd12, Ncbp2as2, Rhot2, Nkd1, Edrf1, Hemk1, Il4ra, Pdzd11, Ngf,
Col6a5, Sh3bp2, Chp1, Atn1, Fgfrl1, Begain, Pigs, Rmp64, Dlx6, Tubb5, Smg6, Amotl2, Smc1b, Ankrd24, Endov, Bola2, Wdr90, Surf6, 4933408J17Rik, Slain2, Mib2, Rev3l, Hspb6, Phf14, Tacr2,
Rps27a, Slc10a7, Dmac2l, Il7, Haus5, Trmo, Ndufa10, Prr15l, Gdf9, Tbc1d10a, Lef1, Slpi, Crk, Med28, Dnm1l, Stambpl1, Slc25a23, Eif4a3, Slco3a1, Ccin, Itpkb, Mtfmt, Tada2a, Guca1b, Nptxr,
Akain1, Ctnna3, Eif2b2, Ntrk2, Rfng, Cdc34, Hip1, H2ac23, Fam149a, Eps15, Mdp1, Nmrk2, Taf1d, Efhd2, Barhl1, Thsd7a, Arfgap2, C1ql4, Serf2, Plscr3, Zfp36l2, Cdh11, Hsd11b2, Tmem161a, Ccdc73,
Wrn, Dync1li1, Mink1, Sox30, Lpcat4, Tspan33, Casp8ap2, Tpk1, Dnaaf6, Sp2, Acp6, Appl2, Cdip1, Eif5a2, Cdc42bpb, Tnik, 4930518I15Rik, Sart1, Mfsd2a, Fchsd1, Slc26a5, Dzip3, Adgrg2, Pals2, Ralgapa2,
Gm6034, Akna, Kif9, Poln, Spsb2, Ufm1, Lsm4, Tnfsf10, Tpbg, Slc25a4, H13, Zfp777, Smg5, Mlxipl, Socs2, Acly, Mfsd11, Ebf1, Sqstm1, BC106179, Frem2, Gstz1, Gm9949, Hoxa9, Rabgap1l,
Usp39, Rnpep, Nfu1, Mrpl37, Wscd2, Iqgap3, Rps15a, Mtfp1, Nxf1, Pla2g7, Srp19, Gucy2e, Dsn1, Fastkd1, Tent4b, Uckl1, Foxp4, Srfbp1, Tmem132e, Col26a1, Thumpd1, Lgals8, Colec12, Eif3l, Nsmce1,
Mfsd6, Zfyve19, Nr5a1, Pxn, Carinh, Sned1, Krt79, Plppr3, Ptrhd1, Mettl13, Rpl35a, Ano4, Tdrp, Polr2b, Midn, Clxn, Ccdc77, Jpt1, Retsat, Bbs7, Pias4, Anapc16, Zfp3, Prr3, Aggf1,
Slc5a3, Mef2a, Usp49, Mindy3, Stpg4, Denr, Cnot6, Rnf103, Pars2, Igfbp3, Jph3, Dedd, Znhit6, Xrn1, Arpc3, Lrrc57, Lancl1, Cyb5r1, Tvp23b, Pls3, Stoml1, Cplane2, Tmem94, Arap2, Pdzrn4,
Yap1, Ttyh2, Gps2, Gdpd4, Braf, Adcy2, Dgcr2, Slc27a3, Hykk, Tbc1d20, Cyp11a1, Lhpp, Celf6, Myoc, Dgcr8, Dlc1, Fam131a, Hes7, Abhd6, Slc31a2, Tzmp1, Dym, Psme3, Zfp982, Smarcad1,
Rock2, Atp6v0a2, Bud13, Hagh, Dusp11, Birc5, Anapc15, Snapc1, Klf11, Tmem185b, Dcps, Cog1, Cckbr, Spata2l, St8sia5, Ext2, Dennd10, Prox1, Ccdc60, Mcm7, Btbd8, Apoa1, Lrrc1, Sema6d, Hyi,
Mtrf1l, Fzd5, Slc35a5, Crtac1, Rbm47, Enkur, Tacr1, Entrep3, Sgsm3, Ssr3, Dnaja1, Sntg2, Usp10, Gm11149, Osgin2, Acvr2a, Maoa, Insm1, Azin2, Nipsnap2, Jtb, Gm20537, H1f5, Smad4, Psmd4,
Pou3f3, Atp5pb, Elmo3, S1pr1, Rtn4rl1, Uqcc2, Actr3, Hoxa2, Pdhb, Arf1, Tmem25, Gm10295, Cacng2, Nup188, Cntrl, Dcbld2, Klhl13, Mks1, Mad1l1, Taf7l, Mrpl16, Zfp775, Spata33, Phactr4, Zkscan2,
Msmp, Slc30a2, Tomm6, Stab1, Mfsd6l, H2-K1, Gm26938, Map3k9, Wwp2, Zkscan3, Gpc3, Zfp62, Kctd7, Fgf16, Dcp1a, Disp3, Rasgef1b, Snx16, Tchp, Pask, Kbtbd7, Stxbp6, Tm2d3, Rbm25, Ptprn,
Kcng2, Ccr10, Csf2rb2, Tspan11, Eif2ak4, Slc29a1, Dnm3, Adhfe1, Cmc2, Washc4, Uba52, Kcnj6, Nedd4l, Tdh, Tgif1, Mtfr1l, Xrn2, Chadl, Larp1b, Cntn1, Ube2q1, Gtpbp3, Gm10382, Pkp1, Brap,
Lypd4, Rpl5, Tnrc18, Drc3, Ncapg, Cdc7, Klhl32, Zswim5, Plch2, Ankrd46, Mta1, Msx1, Fzd7, Olig2, Cnr1, Sdhaf3, Pmpcb, Otub2, Timp2, Elovl3, Stk3, Rnf7l, Fancc, Rps29, Phactr3,
Gnb1l, Nob1, Nos3, Ddhd1, Eeig1, Tmem88, D17H6S53E, Nat8f1, Kif1a, Tgfbr3l, Cdc25b, Ccdc71, 4933430I17Rik, Tamalin, Gchfr, Wnt9b, Scn5a, Arhgef38, Rhog, Itfg2, Pcdha11, Tdrd1, Yipf6, Rdh5, Yars1,
Prrg2, Mpc2, Trpm3, Setbp1, Ctbp2, Cap2, Edem2, Rad50, Thrb, Usp16, Pcmtd2, Cabcoco1, Vwf, Zyg11a, Dppa5a, Cnot10, Wsb1, Timm21, Zfp592, Paics, Galnt6, Zc3h12b, Zfp959, Batf3, Ccnk,
Gmeb2, Gas2l3, Prom1, Gm8206, Snrpd1, Tlk1, Gm6658, Crispld2, Adamts8, Uri1, Elf3, Ubl5, Pmpca, Crb2, Abitram, Sf3b1, Dram2, Abhd17b, Ufl1, Prss45, Arl6ip4, Rrp1, Arfrp1, Ttbk2, Sh3bgrl2,
Dcaf11, Agk, Cic, Cdh4, Rdh14, Epb41l5, Wdr13, Cadps2, Atl3, Gprc5c, Zfp819, Hdac11, Gm27029, Fbxo8, Abcb10, Dnajb2, Arpc1b, Cisd2, Crybb2, Lhx9, Aldh1a3, Plgrkt, Fzd3, Arhgdig, Ripor1,
6430550D23Rik, Tiprl, Tlx3, Cuedc1, Lrrc24, Als2cl, Rrp9, Rpl10a, Pex13, Mei1, Foxn3, Crnkl1, Eri2, Gm9978, Ficd, Calu, Itgb4, Limk1, Stk4, Serpini1, Rad17, Rpn2, Stim1, Tpcn2, Atp8b2,
Sidt2, Rufy2, Insl3, Ebpl, Man1a, Lins1, 6430548M08Rik, Zfp518b, Tent2, Itgb5, Vps51, Timm10b, Cep120, Smc4, Slc35f3, Rpap1, Hspa8, Dlx1, Doc2g, Mmp17, Nipbl, Haus6, Pdlim7, Zranb1, Ikzf4,
Mmp11, Bspry, Hras, Serpinb6a, Dph3, Zfp516, Nt5m, Marveld2, Safb, Cxcl2, C2cd3, Dsel, Arhgef7, Sfxn3, Tomm22, Igsf11, Krt72, Fam181a, Kiss1, Dcaf13, Trim2, Fam187b, Zfp335, Dnmt1, Spint1,
Pgap6, Cenpk, Wdr45, Esrp2, Doc2a, Lrrc10b, Pnisr, Slc13a3, Wdr93, Kansl1l, Tiam1, Anapc2, Rgs16, Brox, Plxnc1, Mamld1, Ap4m1, Tspan32, Pus7l, Ybx2, Ankrd40, Dnm2, Pald1, Septin7, Marchf3,
Pms1, Kmt2b, Cbr3, Epn3, Lmx1a, Kdg4, Icmt, Kif13a, Ca13, Dynll2, Pithd1, Nadk, Rpl41, Cadm2, Slc43a3, Sec61a1, Ankrd29, Safb2, Uhrf1, Ino80e, Sf1, Saxo1, Ccdc66, Isoc2b, Cipc,
Bcl7b, Mtus2, Med15, Ush1c, Ltk, Creb3l1, Matk, Arv1, Ddx47, Dhx38, Atp2b2, Gabra4, Fmnl1, Birc3, Zbtb7c, Hspb1, Ticam2, Ranbp9, Nkx6-2, Agrn, Cul7, Dnajb5, Cnbd2, Trim13, Tkt,
Zfp148, Degs2, Mak16, Chaf1a, Galnt2, Cmc1, Add2, Col10a1, Map3k11, Mpped2, Ralgapa1, Akap5, Dtx2, St3gal4, Nbn, Aldoa, Hivep1, Tbl1x, Parp9, Prdm5, Ube2v1, Eefsec, Arhgap42, Parp11, Slc25a26,
Nop16, Zfp82, Heatr5a, Twnk, B9d2, Pofut4, Ccdc85c, Ythdf2, Spring1, Plxnb2, Ddx20, Timm8a2, Setx, Cnnm1, Tpra1, Aimp2, Mmp24, Sohlh1, Sqor, Spns2, Usf1, Zdhhc24, Zfp623, Myoz3, Rnf7,
Il17ra, Tbl3, Recql, Patj, Kcnj12, Hdhd2, Rnf181, Ncoa6, Lrrc75a, Akap13, Mrpl20, Ccna1, Hyls1, Ccn1, Exosc3, Gas1, Mlph, Trpv4, Fgf4, Shisa4, D330020A13Rik, Ccnc, Igfbp4, Stk40, Hpdl,
Abhd3, Slc30a9, Man1a2, Gdf15, Abca3, Zdhhc19, Ctso, Ddx4, C1qtnf1, Ifngr1, Rad1, Col22a1, Dok4, Sobp, Slc39a10, Abhd12, Appl1, Ift22, Sel1l3, Rtn4r, A330017A19Rik, Heatr3, Filip1l, Ran, Artn,
Tbc1d25, Mlf2, Slc37a1, Mfsd8, Atp5mf, Amigo2, Pold3, Fndc3a, Pdia4, Grm8, Cemip, Ankrd13c, Rnf38, Tigd3, Srr, Dad1, Sgca, Leng8, Upp2, Larp6, Zc3h13, Phrf1, Per3, Maff, Pdlim3,
Map7, Tomm40, Slco5a1, Bcas2, Eef1d, Vrk3, Igf2bp1, Bok, Frmpd1, Cdk18, Eif5, Ptpn7, Prop1, Frs2, Alg9, Nagpa, Ppp1r13l, Srd5a3, Ostf1, Plekho2, Hormad1, Lmbr1l, Trp53rkb, Kctd12, Ptp4a1,
Rhd, Acsf2, Gm20422, Tdrd12, Hmgcl, Preb, Psmb3, Fn1, Khk, Gask1a, Gipr, Gucy2d, Nefm, Ereg, Rita1, Pdia3, Mrpl17, Rabl6, Adam9, Trim16, Tmem186, Amfr, Mafa, Med29, Med11,
Erich2, Pex16, 4833439L19Rik, Il3ra, Rgmb, Ube2r2, Rabif, Ppp1r9b, Mical3, Gnaz, Timeless, Acrbp, Socs6, Hp1bp3, Anapc10, Pik3r1, Rabac1, Comtd1, Tle3, Srpra, Plaat1, Stxbp5l, Rbm6, Zmynd15, Gm10840,
Ndufv2, Ppp3cc, Snx10, Cobl, Acot9, Pip5k1c, Lmo1, Wdr25, Tmed1, Tnfrsf13b, Etfbkmt, Zc3h3, Fbxl13, Tmem177, Cd300a, Ccdc171, Nsmce2, Efhc1, Trim67, Ndc80, Cyp2s1, Them4, Slc4a2, Rps6ka2, Syce3,
Lamc1, Pfkfb3, Pdgfd, Cenpm, Ntm, Unc50, Itga2b, Zfp286, Rps19, Opa1, Cnpy3, Oser1, Antxr2, Eps8, Sult5a1, Osbpl9, Cntln, Kcnj2, Nup153, Hmgxb4, Fnbp1l, Lats2, Grm3, Malsu1, Amz2,
Klf14, Prodh, E130116L18Rik, Pea15a, Bnc1, Otop3, Dnaaf5, Rlf, Shq1, Eef1a1, Dennd4c, Slc13a5, Mrpl39, Snrpg, Atxn7l3, Smpd2, Ube2o, Ppp1r3c, Hdhd5, Cdkn2c, Lsm8, Ppfia3, Card10, Sumo3, Ctu2,
Pigg, Trmt2b, Ormdl1, Fbxl17, Fxn, Supt16, Dmrtb1, Syvn1, Gkap1, Srsf6, Actg1, Prmt8, Zfp354a, Col6a2, Bbc3, Polr3e, Rab34, Champ1, Marf1, Skor2, Xpa, Map2k2, Sertad2, Ythdf1, Fgf23,
Or2l5, Kbtbd12, Adra1b, Lpar1, Tspan5, Vac14, Zfp760, Gipc2, Elf4, Sdcbp2, Ccdc102a, Tbk1, Prelid1, Tmem109, Coa7, Gnpat, Rnf26rt, Ift140, Ctps1, Lmcd1, Anapc7, Cstad, Lyrm2, Tmod1, Hacd4,
Clec16a, Exoc6b, Eif2d, Brca1, Gatad2a, 3110001I22Rik, Hebp1, Spag8, Hs3st4, Fntb, Ttll5, Flywch2, Lrrc8c, Chd7, Dhx32, Tmprss4, Polr2h, Aimp1, Galnt10, Ndufaf7, Exoc3, Ogfod2, Sap30l, Polr3b, H2ac12,
Mns1, Col12a1, Atxn7l1, Dlg5, Cabin1, Erh, Agtpbp1, St6galnac6, Prelid3a, Zfp280c, Nln, Syt11, Simc1, Psmd5, S100a16, Mrpl12, Rorc, Dhx8, Pdcd4, Fgf8, Jade3, Trmu, Abhd11, Ggnbp2, Tsc22d3,
Rnf122, Fbxl20, Rc3h1, Nat14, Golga5, Ube2h, Mrpl33, Oxct2b, Tbc1d17, Lysmd4, Uaca, Kcnh7, Taf7, Usp18, Slc49a3, Sarm1, Ncbp1, Efna5, Elovl2, Chic2, Pigq, Cimap1d, Nme3, Fam47e, Pou4f1,
Czib, Prdm4, Kpna1, Rapgef4, Hid1, Uimc1, Dscc1, Spc24, Kat7, Tpr, Six6, Tpm3, Cep162, Tmtc4, Unc5cl, Pygo2, Skil, Aqp9, Tbc1d22b, Suz12, Grb10, Zfp872, Cntnap1, Ikbke, Ankrd37,
Tob2, Slc38a8, Adora1, Pcdh1, Rbbp7, Pik3r4, Degs1, A230052G05Rik, Wipf1, Nxph3, Ptprn2, Ntrk1, Trip4, Klhl12, Csnk1a1, Arpp21, Gast, Ascc2, Abi2, Fstl3, Matn1, Ush1g, Ddx59, Arhgef4, Bend5,
Rec114, Zfp646, Glt8d1, Fis1, Snrpb2, Rhobtb2, Rb1cc1, Tulp2, Adamts1, Cwc25, Glrb, Lactb2, Gm42878, Reck, Sync, Prr23a2, Rab21, Dnah2, Rpe, Sh3bp1, Rassf8, Tex14, Pkm, Lamtor2, Rhob,
Trbj2-7, Ube2e2, Mamdc2, Rai14, Slc35d3, Rida, Cacna1s, Glis1, Ppp1r3d, Sat1, Pcyt2, Gm10135, Vps9d1, Hist1h2ap, Gabra1, Mto1, Ostc, Cars1, Lcp1, Ddx55, Thbs3, Apobec3, Ep300, Eif1b, Fchsd2,
Trim46, Hsd17b4, Eea1, Arhgap28, Vapb, Aph1b, Palmd, Brd4, Ergic1, Tfap2e, Hmx1, Ankrd13b, Spaca6, Tesmin, Arhgdia, Ptchd3, Chmp5, Rgp1, Krtap3-2, Tmem258, Chst5, Znhit1, Ift74, Wwox, Kiaa1522,
Dsp, Nt5c3, Mrpl27, Nap1l4, Zfp641, Naa50, Rab38, Cacng5, Tifa, Nhlrc2, Atp5f1a, Pbx2, Ywhae, Memo1, Cdc16, Myod1, Igsf9, Isl2, Trmt13, Vsx2, Cul4b, Zfp9, Rbm20, Slc35b1, Fam174b,
Nfkbil1, Slitrk5, Rbpms2, Ntn3, Fundc1, Plcg1, Gtf3c2, Pkig, Rest, Caap1, Zfp24, Fastk, Gpsm2, Mdc1, Spata24, Kcnh4, Fxr1, Haus4, Cdh15, Spart, Eif6, Pbld1, Cachd1, Dnajc10, Cyfip2,
Surf2, Prkd3, Ptpre, Cfap57, Caprin1, Tbx15, 1700113H08Rik, Gm37988, Marchf2, Clec4a4, B3galnt1, Msi2, Dnah7c, Sh2d5, Tcf4, Slc37a4, Sh3bp5l, Cfap184, Zzz3, Vldlr, Kcnj8, Cdc42ep1, Amot, Kansl1, Edn2,
Gp1bb, Trhde, Rad18, Mertk, Capn5, Ptpn6, Itpr3, Flii, Ddit4l, Wdr31, Sesn1, Eya2, Grhpr, Adamts13, Pibf1, Ints9, Sun2, Cmtm1, Entrep1, Mrpl9, Tyw1, Rbm17, Mab21l3, Ppp1r3e, Mblac2,
Zfp385b, Rnf128, Taz, Anxa2, Adam22, Golga7, Gm27021, Cnih1, Mapk9, C2cd2, Ckm, Sem1, Gnb4, Trim58, Mast3, Rnf44, Eif3e, Rnaseh1, Afg3l1, Fkbp3, Tead2, Hlcs, Slc16a2, Vps13b, Rpgrip1,
Nphp1, Evi5, Stx7, Mrm3, Extl2, Cks1b, Cacng8, Ccdc125, Fam53c, Syne2, Hspe1, Slc4a7, Ptgs2, Zdhhc5, Ddit4, Zfp655, Adcy3, Ddx39b, Rrp1b, Myo18a, Cd59b, Dbp, Pebp1, Tubb2a, Rnf32,
Tubb2b, Nr4a1, Ano2, Prpf6, Cracr2b, Thap1, 4933428G20Rik, Anapc11, Mlec, Cct6b, Pcm1, Arid1a, Pepd, Mpv17, Pank2, Hif1a, Gins4, Ipo13, Gtf2a1l, Golm2, Scamp4, Asb2, Slc16a6, Msrb2, Laptm5,
Gak, Vps54, Gorasp1, Zfp318, Cadm4, Chsy1, Trip11, Chchd1, Ywhab, Gm10762, Avl9, Glyr1, Dynlt2b, Ropn1, Ppm1n, Mro, Atp13a2, Fip1l1, Ptges3l, Kif16b, Zbtb21, Tnni1, Insyn1, Pnck, Fstl5,
Tmem223, Prickle4, Kcnh3, Oxtr, Orc5, Cep104, Ppig, Ptprs, Trpm8, Tmed4, Tmbim6, Qtman, Ost4, Spice1, Adora2a, Smurf2, Atg7, Tox2, Exoc7, Aco2, Zfp960, Scin, Zfp292, Pik3ap1, Ppan,
Atp2c1, Tapt1, Pgc, Son, Myocd, Oxct2a, Bphl, Ranbp6, Slc4a1ap, Csmd2, Bcl2l13, Ankrd26, Sccpdh, Psph, Ssc4d, Usp38, Phlda3, Ankrd9, Vps13d, Txnl4b, Rrp8, Hjurp, Col20a1, Ss18l2, Stxbp2,
Cadm1, Efhd1, Atp4a, Zbtb9, Aplp2, Ddx27, Mrps7, Cdkn1b, Npy, Crb3, Dcun1d3, Arhgef18, Gabarapl2, Rnase2b, Ajap1, Uck1, Polr2i, Dock11, Serhl, Ptchd1as, Phlda1, P4hb, Sdcbp, Rabep1, Or52n4,
Clpb, Ceacam16, Ccdc92, Unc5d, Dram1, Ppp1r14b, Acaca, Mapk14, Pnpla6, Arfip1, Luc7l2, Bax, Mrpl40, Kiz, Nek2, Stat5a, Qrich1, Rundc3b, Bmpr2, Arl1, Uba7, Lgr4, Dnah11, Rab12, CN725425,
Dnajb6, Lipt1, Snap29, Rgs8, Dach2, Supt5, Sec31b, Unc45a, Adamts7, Ahnak2, Pla2g4f, Tmie, Pld3, Setd7, Echdc1, Ergic3, Xrcc6, Aldh9a1, Atp1b1, Capn12, Mgst1, Tmed9, Apaf1, Plcl2, Gm9903,
Cklf, Rpl22, Sphk1, Fam209, Enox1, Fibcd1, Prss38, Tmem191, Ephb4, Smad3, Qtgal, Pla2g2c, Tube1, Prr14, Tmem164, Ror2, Amigo3, Get1, Ism1, Natd1, Hmgn2, Afg2a, Dock5, Septin1, Vrk1,
Bpnt1, Tmeff2, Vgf, Zbtb17, Slc15a1, Atp6v1b2, Ghr, Atp5f1d, Ift88, 2410002F23Rik, Nbeal2, Tmem235, Camkk2, Gpr6, Nsmce3, Sphk2, Adgrl2, S1pr3, Kctd17, Pex5, Cftr, Ndufa6, Hspa2, Prkdc, Kbtbd2,
Abca2, Cop1, Rtel1, Six2, Szrd1, Pgap3, Gimap9, Ms4a13, Tmem260, Hoxa3, Foxm1, Gnb2, Bzw1, 9430015G10Rik, Piezo2, Rab23, Cul4a, Rnf227, Foxe1, Cep70, Ube2f, Syt6, Slc26a10, Vgll4, Lmbr1,
Trabd, Mthfd2l, Cfap61, Arhgap45, Rnd2, Klf9, Senp1, Surf1, Pwp1, Ptprf, Ntrk3, Cisd1, Kif18b, Atf1, Gramd1c, Ncaph2, Dbndd1, Ehmt1, Slc4a8, Naf1, Scg5, Auts2, Ift70a2, Zfp326, Pdk3,
Dip2a, Ppp2r5e, Hvcn1, Deptor, Hus1, Knop1, Gm3625, Dctn1, Cpne7, Prr13, Lpgat1, Mmp28, Chaf1b, Unc45b, Hint3, Mxra7, Txndc17, Chtf18, Camk1d, Dbil5, Pts, Tal2, Npm1, Ubtd2, Ube2e3,
Gm21961, Gm42791, Lrrfip1, Tmcc1, Cenpp, Rbfa, Rab4b, Jph1, Ptcd2, Tubb3, Alg12, Acbd4, Trappc4, Pclo, Mcm3ap, Igkv4-61, Fer1l4, Amdhd2, Ubl4a, Nfic, Trio, Zbtb25, Phf6, Fkbp6, Enpp5,
Rab2b, Snx5, Grip2, Gm14190, Umad1, Cyp1a1, Kansl2, Pomc, Ddias, Stam2, Zfp524, Tmem63a, Slc6a19, Gstm5, Caskin2, Rsrp1, Sort1, Dhx15, Armc8, Tead3, Wnt10b, Pkdcc, Ikbip, Rtraf, Prdx4,
Sertad3, Hdac7, Nfxl1, Cldn12, Fbxw8, Padi1, Plin3, Lypd3, Fiz1, Rpl12, Edn3, Zfp692, Fhip2a, Poli, Dusp26, Elapor1, Zfp827, Myo15b, Rgs22, Kirrel2, Slc38a10, Aamp, Aldh3b1, Zfp956, Bcas3,
Ppp5c, Wapl, Hmgn1, Pcnt, Caprin2, Slc22a13, Rxra, Ccdc18, Tdrkh, Zc3h15, Srgap3, Pfkp, Chka, Adamtsl2, Nr2c2ap, Psmb9, Gtf2e2, Fbxw17, Pggt1b, Fut7, Ighmbp2, Def6, Me3, Krtap15-1, Gsx1,
Syngr2, Kif19a, Orc4, Asb13, Gmip, Bsn, Ppfibp1, Eno1, Xrra1, Maskbp3, Mib1, Mrpl47, Wdr1, Dcaf10, Tmx1, Cox10, Smim19, Xtbd1, Cdk17, Xntrpc, Tpmt, Abhd15, Sec14l4, Fbln1, P2rx4,
Ranbp1, Lipg, Phf1, Uxt, Slbp, Rufy4, Ttll4, Rhno1, Fhod1, Lsp1, Rassf6, Syt3, Gdf7, Paqr7, Tmem45b, Hpf1, Coxfa4l3, Zfp746, Slc41a2, Trappc6a, Dohh, Zfp850, Rmc1, Rfwd3, Nup214,
Olfml2a, P3h3, Ifnz, Emid1, Trmt10b, S100a11, Mitd1, Psap, Cbll1, Pnma3, Egr2, Cdk1, Smc2, Scp2, Col5a3, Rbm27, Tfcp2, Eif4a2, Tpcn1, Onecut2, Thap2, Crcp, Osbp, Ptpro, Prex1,
Rps21, Faf2, Rnf144b, Ccdc88c, Nhlrc1, Snx12, Ccr7, Dtwd2, Nsmce4a, Sorcs1, Rangap1, Mtfr1, Cog5, Tmtc2, Extl1, Ocln, Crot, R3hdm2, Tbc1d8, Cntn5, Sgk3, Brwd1, Mtss1, Gar1, Lrrc8a,
Arap1, Wfdc6a, Mettl6, Tsn, Myo15a, Dnajc24, Ubr4, Ift81, Ttl, Zcchc10, Ccnb1ip1, Runx2, Tmem126b, Gdf1, Brpf3, Rnf149, Tarbp2, Hnrnpr, Zbtb48, Ly6l, Gm10643, Bcat2, Tnpo1, Dpf2, Pfas,
Kif2a, Macir, Slc16a1, Rab26, Xkr5, Ammecr1l, Gorasp2, Cdh18, Tmem47, Nme9, C1qtnf2, Rps28, Wnt4, Magi1, Tpd52l2, Slc41a1

Transcription factor: Zeb1 (zinc finger E-box binding homeobox 1)
